# fatty acid transport

Organism: Xenopus laevis
Source: Gene Ontology annotations
Aspect: biological process
Evidence codes: IEA electronic annotation

The directed movement of fatty acids into, out of or within a cell, or between cells, by means of some agent such as a transporter or pore. Fatty acids are aliphatic monocarboxylic acids liberated from naturally occurring fats and oils by hydrolysis.

Genes annotated directly (2):
- fabp1.L (fatty acid binding protein 1 L homeolog): acts upstream of or within, IEA
- fabp1.S (fatty acid binding protein 1 S homeolog): acts upstream of or within, IEA

Further genes annotated to more specific terms (10):
pla2g1b.L, pla2g12a.S, pla2g12b.S, cpt2.S, pla2g2e.S, pla2g1bl.L, abcd3.S, pla2g12b.L, cpt2.L, slc5a8.L

Identifier: GO:0015908
Parent terms: is a lipid transport; is a monocarboxylic acid transport
Child terms with annotated genes: long-chain fatty acid transport (9); short-chain fatty acid transport (1); fatty acid transmembrane transport (2)
